Organism: Rattus norvegicus
Source: Rat Genome Database disease ontology annotations
Evidence codes: IDA direct assay; IEP expression pattern; IMP mutant phenotype; ISO sequence orthology; ISS sequence or structural similarity

Genes annotated directly (42):
- Hnf1b (HNF1 homeobox B): ISO from ClinVar PMID:11845238
- Grhpr (glyoxylate and hydroxypyruvate reductase): ISO from ClinVar PMID:11030416
- Ifng (interferon gamma): ISO from CTD PMID:3091246; ISS from MouseDO
- Tnf (tumor necrosis factor): ISO from CTD PMID:25200604
- Mapk8 (mitogen-activated protein kinase 8): ISO PMID:25173965
- Spp1 (secreted phosphoprotein 1): ISO PMID:15712659
- Sell (selectin L): ameliorates, IMP PMID:7534512
- Tf (transferrin): IDA PMID:16480686; ISO from CTD PMID:21907177
- Lipc (lipase C, hepatic type): IDA PMID:7078435
- Cat (catalase): ISO from CTD PMID:1937386
- Pdcd10 (programmed cell death 10): ISO PMID:32186778
- Ttc21b (tetratricopeptide repeat domain 21B): ISO from ClinVar
- Parp1 (poly (ADP-ribose) polymerase 1): ISO from CTD PMID:20561897
- F2r (coagulation factor II (thrombin) receptor): ISO from CTD PMID:21907177
- Abo (ABO, alpha 1-3-N-acetylgalactosaminyltransferase and alpha 1-3-galactosyltransferase): susceptibility, ISO PMID:32379894
- Nos2 (nitric oxide synthase 2): IEP PMID:21913985
- Mapk9 (mitogen-activated protein kinase 9): ISO PMID:25173965
- Ins2 (insulin 2): ISO from CTD PMID:12243603
- Sparc (secreted protein acidic and cysteine rich): ISO from CTD PMID:23408952
- Fcgr2b (Fc gamma receptor 2B): severity, ISO PMID:17322382
- Alb (albumin): ISO from CTD PMID:21851314
- Faslg (Fas ligand): ISO from CTD PMID:19706026 | severity, ISO PMID:28406481
- Cd1d1 (CD1d1 molecule): ameliorates, ISO PMID:24058536
- Cel (carboxyl ester lipase): ISO from ClinVar PMID:25741868
- F5 (coagulation factor V): severity, IEP PMID:15340576 | treatment, ISO PMID:1903342
- Nr5a2 (nuclear receptor subfamily 5, group A, member 2): treatment, ISO PMID:28406481
- Atp7b (ATPase copper transporting beta): ISO from CTD PMID:14574444
- Aire (autoimmune regulator): ISO from ClinVar PMID:25741868
- Ccne1 (cyclin E1): ISO PMID:29551768
- Keap1 (Kelch-like ECH-associated protein 1): ISO from CTD PMID:20404090
- Enpp2 (ectonucleotide pyrophosphatase/phosphodiesterase 2): ISO from CTD PMID:17850827
- Ogg1 (8-oxoguanine DNA glycosylase): IEP PMID:14633694
- Ctla4 (cytotoxic T-lymphocyte-associated protein 4): ISO from ClinVar PMID:25741868
- Gnmt (glycine N-methyltransferase): ISO from CTD PMID:21137059
- Gata3 (GATA binding protein 3): ISO from ClinVar
- Masp2 (MBL associated serine protease 2): ISO from ClinVar
- Pdcd1 (programmed cell death 1): ISO PMID:19739236
- Ikbkg (inhibitor of nuclear factor kappa B kinase regulatory subunit gamma): ISO PMID:25173965; ISO PMID:29551768
- Gzmb (granzyme B): ISO from CTD PMID:19706026
- Afp (alpha-fetoprotein): IEP PMID:2459091
- Golm1 (golgi membrane protein 1): ISO PMID:21140449
- Hmox1 (heme oxygenase 1): ISO from CTD PMID:14512878

Further genes annotated to more specific terms (275):
Slc6a4, RT1-Ha, Nqo1, Atg3, Il10rb, Mthfr, Il5, Lrp1, Mbl2, RT1-Db1, Lpl, Ifna1, Lpar1, Apoe, Nr1h4, Crp, Cox17, Ccn2, Mir190a, Ncr3, Zc3h12a, Ace, Mir204, Hgf, Tnfrsf13b,
Hras, Stat2, Hmgcr, Vegfa, Mir193b, Prex2, Tlr9, Commd1, Ccl4, Trem1, Mir107, Gpc3, Becn1, Igf2, Stat3, Isg15, Cyp7a1, Acta2, Gpt2, Il4, Ppia, Cyp2b1, Fah, Cyp27b1, Ccl5,
Vdr, Il12b, Map4k4, Fgf19, Cyp2d3, Cd163, Cxcl10, Krt7, Cxcl1, Ca2, Prdm1, Stat4, Mx1, RT1-Ba, Tlr2, App, Nfkb1, Aicda, Mir22, Nfkbia, Ccr5, Ca9, Eftud2, Aurka, Cyp2e1,
Mpl, Abcb1a, Ugt1a1, Tert, Grap2, Il1b, Arid1a, Kit, Nlrp3, Smad2, Ptprc, Gpx1, Sult1e1, Prdx5, Ctnnb1, Lgals3, Xrcc1, Ifnb1, Cldn1, Plau, Sqstm1, Ahr, Zfhx3, Il2, Atp7a,
Il21, Stat1, Lep, Tnfaip3, Pdcd1lg2, Ubd, Clec4m, Mir192, Ddr1, Klrk1, Cd274, Tnfsf13b, Plat, Tgfb1, Irf5, Pten, Cemip2, Slc10a1, Ifnl3, Cxcl3, Irf9, Ccr3, Adipoq, Kat2a, Mirlet7c-1,
Met, Dmd, Mt1a, Mir181c, Il17d, H19, Myd88, Tap1, Tnfrsf1a, Ptx3, Ugt1a6a, Nthl1, Scarb1, Itpa, Mir122, Ifna2, Il12a, Krt19, Rig1, Vip, Itih4, Loxl2, C1s, Mir365b, Akt1,
Mir100, Sting1, Vwf, Srebf1, Il9, Ldlr, Cp, Tlr7, Cd68, Atg7, Il27, Phka2, Mki67, Ccnd2, Ccnd1, Prf1, Rint1, Irf1, Trpv1, Nr0b2, Jak1, Dnase1, Tsc2, C2, Mir99a,
Mir455, Ppp1r15a, Ccs, Mir146a, Ang, Mir28, Birc3, Pdia3, Fbxo11, Otc, Ube2l3, Kir3dl1, Il18, Hfe, Gpt, Icam1, Klrc1, Ifnar2, Mir21, Slco1b2, Ccl3, Gstm1, Mir194-2, Atox1, Il2rb,
Ca1, RT1-Bb, Cpt1a, Slc11a1, Myc, Tlr8, Adar, Smad4, Il33, Gstt1, Casp3, F2, Samhd1, Pik3cd, Col1a1, Mir223, Krt8, Il10, Hp, Cd209d, Aldob, Ncr1, Plaur, Sts, Lox,
Il1rl1, Mir148a, Rnasel, Itgb6, Ggt1, Foxp3, Abcc2, Ccr1, Ifnar1, Il6, Ido1, RT1-Hb-ps1, Cd226, Agt, Abca1, Abcb11, Eif2ak3, Cyp3a2, Il22, Lcn2, Oprm1, Lepr, Apoa1, Cps1, Tff3,
Mir125b2, Fas, Ppara, Cd40, Mtor, Eif2ak2, Il18bp, Ifnl1, C1qc, Shc1, Prkcsh, Cxcl2, Cd81, Usp18, Il13, Tlr3, Krt18, Tlr4, Cyp2d4, Ifngr1, Mir155, RT1-M3-1, Sod1, Ccl2, Dock8

Disease: hepatitis
A liver disease that is characterized as an inflammation of the liver.
Identifier: DOID:2237
Parent terms: is a liver disease
Child terms with annotated genes: alcoholic hepatitis (41); viral hepatitis (205); Animal Hepatitis (17); Acute Hepatitis (16); Chronic Hepatitis (171)
